TG(18:1(11Z)/24:1(15Z)/24:1(15Z))
Homo sapiens, Harmonizome dataset HMDB Metabolites of Enzymes

Link: http://www.hmdb.ca/metabolites/HMDB49371
Set type: metabolite
Association: protein-metabolite associations by manual literature curation
Measurement: association by literature curation

Genes (34):
- LIPC (lipase C, hepatic type)
- MOGAT2 (monoacylglycerol O-acyltransferase 2)
- DGAT1 (diacylglycerol O-acyltransferase 1)
- MTTP (microsomal triglyceride transfer protein)
- PNPLA4 (patatin like domain 4, phospholipase and triacylglycerol lipase)
- LIPF (lipase F, gastric type)
- P4HB (prolyl 4-hydroxylase subunit beta)
- CEL (carboxyl ester lipase)
- PNLIPRP2 (pancreatic lipase related protein 2 (gene/pseudogene))
- DGAT2 (diacylglycerol O-acyltransferase 2)
- PNLIP (pancreatic lipase)
- PLB1 (phospholipase B1)
- PNPLA3 (patatin like domain 3, 1-acylglycerol-3-phosphate O-acyltransferase)
- CETP (cholesteryl ester transfer protein)
- LIPA (lipase A, lysosomal acid type)
- LIPG (lipase G, endothelial type)
- LPL (lipoprotein lipase)
- APOA1 (apolipoprotein A1)
- LIPE (lipase E, hormone sensitive type)
- APOA5 (apolipoprotein A5)
- APOB (apolipoprotein B)
- MOGAT1 (monoacylglycerol O-acyltransferase 1)
- PNLIPRP1 (pancreatic lipase related protein 1)
- CPT1B (carnitine palmitoyltransferase 1B)
- CD36 (CD36 molecule (CD36 blood group))
- CES1 (carboxylesterase 1)
- CPT1A (carnitine palmitoyltransferase 1A)
- MOGAT3 (monoacylglycerol O-acyltransferase 3)
- SLC27A1 (solute carrier family 27 member 1)
- APOC3 (apolipoprotein C3)
- CPT2 (carnitine palmitoyltransferase 2)
- APOE (apolipoprotein E)
- MGLL (monoglyceride lipase)
- APOA4 (apolipoprotein A4)
